Organism: Homo sapiens
Source: Harmonizome dataset PFOCR Pathway Figure Associations 2023
Set type: pathway

Genes (10):
AREG, EGF, EGFR, EREG, HBEGF, NRG1, NRG2, NRG3, NRG4, TGFA

Gene list: PMC2994209__F1
HER receptors and their ligands (Pathway Figure Optical Character Recognition, )
Study: PMC2994209
Link: https://pfocr.wikipathways.org/figures/PMC2994209__F1.html
